Organism: Mus musculus
Source: Enrichr library MGI Mammalian Phenotype 2017
Set type: genes associated with a phenotype

Genes (26):
Xdh, Gad1, Ednrb, Ndn, Ttn, Edn1, Grid2, Dhcr7, Egfl7, Hmox2, Tfrc, Fosl2, Hif1a, Atf2, Edn2, Fgf9, Pfkm, Mb, Gsx2, Comt, Lama4, Tal1, Epo, Stac3, Lif,
Scn2a

Gene list: MP:0005039 hypoxia
